LINC01089
Homo sapiens, Enrichr library lncHUB lncRNA Co-Expression

Set type: genes whose expression correlates most with the named gene across public RNA-seq samples
Resource: https://amp.pharm.mssm.edu/lnchub/

Genes (100):
- RBM6 (RNA binding motif protein 6)
- METTL3 (methyltransferase 3, N6-adenosine-methyltransferase complex catalytic subunit)
- DPH7 (diphthamide biosynthesis 7)
- WASHC1 (WASH complex subunit 1)
- AGAP6 (ArfGAP with GTPase domain, ankyrin repeat and PH domain 6)
- NPIPB4 (nuclear pore complex interacting protein family member B4)
- TAF1C (TATA-box binding protein associated factor, RNA polymerase I subunit C)
- UNKL (unk like zinc finger)
- NPIPA9 (nuclear pore complex interacting protein family member A9)
- CLASRP (CLK4 associating serine/arginine rich protein)
- ZNF692 (zinc finger protein 692)
- RHPN1 (rhophilin Rho GTPase binding protein 1)
- EXD3 (exonuclease 3'-5' domain containing 3)
- RPAIN (RPA interacting protein)
- NPIPA1 (nuclear pore complex interacting protein family member A1)
- PNISR (PNN interacting serine and arginine rich protein)
- PIDD1 (p53-induced death domain protein 1)
- BRICD5 (BRICHOS domain containing 5)
- TRIM52 (tripartite motif containing 52)
- D2HGDH (D-2-hydroxyglutarate dehydrogenase)
- ZBTB48 (zinc finger and BTB domain containing 48)
- NPIPA2 (nuclear pore complex interacting protein family member A2)
- SNRNP70 (small nuclear ribonucleoprotein U1 subunit 70)
- ING5 (inhibitor of growth family member 5)
- LY6G5B (lymphocyte antigen 6 family member G5B)
- ZMAT1 (zinc finger matrin-type 1)
- ZNF789 (zinc finger protein 789)
- NPIPA8 (nuclear pore complex interacting protein family member A8)
- YPEL1 (yippee like 1)
- PILRB (paired immunoglobin like type 2 receptor beta)
- NPIPA3 (nuclear pore complex interacting protein family member A3)
- ZNF276 (zinc finger protein 276)
- NPIPB11 (nuclear pore complex interacting protein family member B11)
- CENATAC (centrosomal AT-AC splicing factor)
- HEXD (hexosaminidase D)
- CDK5RAP3 (CDK5 regulatory subunit associated protein 3)
- RSRP1 (arginine and serine rich protein 1)
- AKAP8L (A-kinase anchoring protein 8 like)
- SFSWAP (splicing factor SWAP)
- PPP1R3E (protein phosphatase 1 regulatory subunit 3E)
- CENPT (centromere protein T)
- SEC31B (SEC31 homolog B, COPII component)
- TTLL3 (tubulin tyrosine ligase like 3)
- TSSK3 (testis specific serine kinase 3)
- HEMK1 (HemK methyltransferase 1, mitochondrial release factors N(5)-glutamine)
- AGAP4 (ArfGAP with GTPase domain, ankyrin repeat and PH domain 4)
- NPIPB3 (nuclear pore complex interacting protein family member B3)
- ANKS3 (ankyrin repeat and sterile alpha motif domain containing 3)
- MATCAP1 (microtubule associated tyrosine carboxypeptidase 1)
- DMAP1 (DNA methyltransferase 1 associated protein 1)
- CHKB-CPT1B (CHKB-CPT1B readthrough (NMD candidate))
- SAFB2 (scaffold attachment factor B2)
- USP20 (ubiquitin specific peptidase 20)
- ATP6AP1L (ATPase H+ transporting accessory protein 1 like (pseudogene))
- WDR6 (WD repeat domain 6)
- ZNF862 (zinc finger protein 862)
- L3MBTL1 (L3MBTL histone methyl-lysine binding protein 1)
- SRSF5 (serine and arginine rich splicing factor 5)
- SDR39U1 (short chain dehydrogenase/reductase family 39U member 1)
- UPF3A (UPF3A regulator of nonsense mediated mRNA decay)
- DUSP28 (dual specificity phosphatase 28)
- NPIPB12 (nuclear pore complex interacting protein family member B12)
- DALRD3 (DALR anticodon binding domain containing 3)
- MAN2C1 (mannosidase alpha class 2C member 1)
- CDK3 (cyclin dependent kinase 3)
- PRKRIP1 (PRKR interacting protein 1)
- IP6K2 (inositol hexakisphosphate kinase 2)
- PCED1A (PC-esterase domain containing 1A)
- GTF2IRD2 (GTF2I repeat domain containing 2)
- LENG8 (leukocyte receptor cluster member 8)
- SH2B1 (SH2B adaptor protein 1)
- PABPN1 (poly(A) binding protein nuclear 1)
- RBM5 (RNA binding motif protein 5)
- MZF1 (myeloid zinc finger 1)
- CCNL2 (cyclin L2)
- SPSB3 (splA/ryanodine receptor domain and SOCS box containing 3)
- GIGYF1 (GRB10 interacting GYF protein 1)
- FAM229A (family with sequence similarity 229 member A)
- TUBGCP6 (tubulin gamma complex component 6)
- WDR73 (WD repeat domain 73)
- LUC7L3 (LUC7 like 3 pre-mRNA splicing factor)
- NPIPB7 (nuclear pore complex interacting protein family member B7)
- ZNF337 (zinc finger protein 337)
- ARGLU1 (arginine and glutamate rich 1)
- CLK1 (CDC like kinase 1)
- NEIL1 (nei like DNA glycosylase 1)
- SUGP2 (SURP and G-patch domain containing 2)
- WDR27 (WD repeat domain 27)
- LUC7L (LUC7 like)
- NPIPA5 (nuclear pore complex interacting protein family member A5)
- ZNF785 (zinc finger protein 785)
- EME2 (essential meiotic structure-specific endonuclease subunit 2)
- PLA2G6 (phospholipase A2 group VI)
- NPIPA7 (nuclear pore complex interacting protein family member A7)
- APBB3 (amyloid beta precursor protein binding family B member 3)
- CHKB (choline kinase beta)
- NPIPB6 (nuclear pore complex interacting protein family member B6)
- FAM193B (family with sequence similarity 193 member B)
- NPIPB13 (nuclear pore complex interacting protein family, member B13)
- C3orf62 (chromosome 3 open reading frame 62)
